Organism: Homo sapiens
Source: ChEA3 tissue library, fibroblast
Content: genes co-expressed with the factor in samples of this tissue

Co-expressed genes (300):
PACS1, RIPOR1, PRKACA, ATN1, BCL9L, ARHGDIA, ARHGAP23, ANKRD52, LASP1, CIZ1, CIC, CTDNEP1, PPP1R18, MYO1C, KIRREL1, RAB11FIP5, SORBS3, MAPKAPK2, SYDE1, WASF2, FBRS, PXN, ACTN4, WDTC1, TFE3,
ERF, PEA15, MAP4, DLGAP4, SKI, PIEZO1, RIN3, SRCAP, CAVIN1, TLN1, RAI1, WIZ, NCOR2, MLLT1, GNA11, PATL1, CDC42EP1, UBE2Z, RAB5C, SLC9A1, RPS6KA4, MYO9B, MAST2, GNAI2, ZDHHC5,
MINK1, TIMP2, NDST1, SEC16A, INF2, RAB35, POLR2A, SRC, ZNF865, ZYX, SZRD1, SLC2A4RG, MEF2D, PPP6R1, TBC1D9B, ZMIZ1, MAP7D1, DLST, TMEM184B, GNB2, NIBAN2, TESK1, CANT1, PPDPF, MYOF,
MICALL1, GNB1, IRAK1, TRAM2, FURIN, FAM120A, PPARD, EHBP1L1, TGOLN2, SAMD4B, HNRNPUL2-BSCL2, RPTOR, TNS1, CTDSP1, SELENON, TNRC18, TGFB1, NFIX, CDC42BPB, RIC8A, GRINA, RASA3, RAPGEF1, MARVELD1, GSK3A,
SLC7A1, EHD2, LMF2, ZDHHC8, CRTC2, CEP170B, MGAT1, ELK1, MSN, RAB1B, MPRIP, SRPRA, XPO6, FKBP10, MGRN1, ATXN2L, CTSZ, CYB5R3, CREB3L2, ITPR3, JOSD1, TMEM214, BRPF3, RAVER1, AP2A1,
CSPG4, HDAC7, ZFAND3, SCAF1, RELA, GLIS2, PLEKHM2, PPP1R9B, KANK2, COL1A1, RAB11FIP3, CENPB, KIFC3, SLC38A12, TRAF3, VASN, DVL3, TFDP1, INPPL1, MGAT4B, TRIM8, ABR, LRP10, GNA12, MARCHF4,
AP2A2, STX5, CHST3, CHTF8, TSC22D4, ZMIZ2, ARHGEF1, FZR1, MTCL2, HNRNPUL1, SCYL1, SEC61A1, CSNK1D, CLSTN1, LRRC59, BAHCC1, TEX261, SUPT6H, PIP5K1C, KLF16, PTMS, FLNA, SCARF2, PLXNB2, PLEC,
ABL1, ZNF777, CAMTA2, ANAPC2, CUEDC1, RARA, GBF1, ERGIC1, MED15, ATP2A2, HNRNPUL2, MYH9, ABCA2, TATDN2, PPP1R12C, GANAB, GPR107, CLPTM1, ARHGAP35, KDM2A, AKT1, CYTH3, YKT6, EHD1, PLBD2,
P4HB, CTDSP2, PRKCSH, PCNX3, VAV2, ZHX3, SUN2, TBC1D10B, LAMP1, GAS2L1, SLC41A1, ADCY3, NELFB, EML3, BACE1, IQSEC1, NPLOC4, RAB5B, RGP1, FLII, PHC2, SLC38A10, STIM1, MRC2, EIF4G1,
PLXND1, HDGF, FLNC, APH1A, SF1, EVC, HOMER3, YAP1, CD81, PTPN21, ZNF598, ADGRE5, MAP3K3, PTPN23, U2AF2, CARM1, UPF1, HGS, CTIF, SMTN, NFIC, KDELR1, REXO1, CNOT3, LRFN4,
WIPF1, POFUT1, TNIP1, TMEM250, PCDHGC3, RNPEPL1, COL6A1, TEAD1, AGPAT3, NLGN2, MYADM, TMEM127, PRRC2A, SYVN1, PRR12, ATXN7L3, SH3BP5L, SH3GL1, DENND5A, VPS37C, TTC7A, RING1, LOXL2, NFE2L1, ITGA5,
MMP14, GRK2, CD248, BCL2L2, SLC4A2, ETS1, NUCB1, FOXP4, NOTCH2, TICAM1, CD276, POM121C, LIMK1, RRBP1, UBXN6, CHPF2, BAG6, AKT1S1, CHD3, SURF4, COL6A2, CNTNAP1, CDC25B, ADGRA2, CCN1

Transcription factor: ELF4 (E74 like ETS transcription factor 4)
